Set: Microsporidiosis
Species: Homo sapiens
Database: Enrichr library Jensen DISEASES
Set type: genes associated with a disease
Resource: http://diseases.jensenlab.org/

Genes (11):
TPI1, PEX19, SOHLH2, PMP2, MARCHF6, METAP2, CD4, DGAT2L6, CNOT8, NCF2, EMC3
